Organism: Homo sapiens
Source: Harmonizome dataset TISSUES Text-mining Tissue Protein Expression Evidence Scores
Set type: tissue
Association: protein-tissue associations from automated text-mining of biomedical literature
Measurement: association by text-mining

Genes (57):
- AAAS (aladin WD repeat nucleoporin)
- FKBP14 (FKBP prolyl isomerase 14)
- APOLD1 (apolipoprotein L domain containing 1)
- BAZ2A (bromodomain adjacent to zinc finger domain 2A)
- ZNF135 (zinc finger protein 135)
- AOC2 (amine oxidase copper containing 2)
- TAS1R1 (taste 1 receptor member 1)
- DCXR (dicarbonyl and L-xylulose reductase)
- KPNA2 (karyopherin subunit alpha 2)
- HAS1 (hyaluronan synthase 1)
- PGLS (6-phosphogluconolactonase)
- NCOA1 (nuclear receptor coactivator 1)
- IKZF3 (IKAROS family zinc finger 3)
- GIPC1 (GIPC PDZ domain containing family member 1)
- UPK2 (uroplakin 2)
- USH2A (usherin)
- NDUFS3 (NADH:ubiquinone oxidoreductase core subunit S3)
- BAK1 (BCL2 antagonist/killer 1)
- AOC3 (amine oxidase copper containing 3)
- IMPA1 (inositol monophosphatase 1)
- MUC7 (mucin 7, secreted)
- TARP (TCR gamma alternate reading frame protein)
- EXTL3 (exostosin like glycosyltransferase 3)
- SMUG1 (single-strand-selective monofunctional uracil-DNA glycosylase 1)
- MPO (myeloperoxidase)
- APP (amyloid beta precursor protein)
- ACTA2 (actin alpha 2, smooth muscle)
- TAPBP (TAP binding protein)
- CTSD (cathepsin D)
- ENTPD2 (ectonucleoside triphosphate diphosphohydrolase 2)
- CRHR1 (corticotropin releasing hormone receptor 1)
- DHX9 (DExH-box helicase 9)
- PLAT (plasminogen activator, tissue type)
- HGS (hepatocyte growth factor-regulated tyrosine kinase substrate)
- CGA (glycoprotein hormones, alpha polypeptide)
- CPN1 (carboxypeptidase N subunit 1)
- GZMM (granzyme M)
- COL3A1 (collagen type III alpha 1 chain)
- NR1H3 (nuclear receptor subfamily 1 group H member 3)
- SDHD (succinate dehydrogenase complex subunit D)
- CHL1 (cell adhesion molecule L1 like)
- PIK3C2A (phosphatidylinositol-4-phosphate 3-kinase catalytic subunit type 2 alpha)
- PDSS1 (decaprenyl diphosphate synthase subunit 1)
- KRT20 (keratin 20)
- SDHB (succinate dehydrogenase complex iron sulfur subunit B)
- F7 (coagulation factor VII)
- CRHR2 (corticotropin releasing hormone receptor 2)
- LBR (lamin B receptor)
- XDH (xanthine dehydrogenase)
- KNG1 (kininogen 1)
- NPY (neuropeptide Y)
- NOS1 (nitric oxide synthase 1)
- GPI (glucose-6-phosphate isomerase)
- TGFBR1 (transforming growth factor beta receptor 1)
- UCN (urocortin)
- MCM8 (minichromosome maintenance 8 homologous recombination repair factor)
- TAC1 (tachykinin precursor 1)

Gene set: inferior mesenteric artery
Origin: Abdominal aorta, branches, left colic, sigmoid, and superior rectal arteries. Distribution: descending colon, rectum. (BRENDA Tissue and Enzyme Source Ontology, BTO_0002302)
